GO term: protein aggregate center assembly
Species: Candida albicans SC5314
Database: Gene Ontology annotations
Description: The reversible aggregation of misfolded proteins and chaperones, formed to shield thermosensitive proteins from degradation until conditions allow disaggregation and refolding.
Identifier: GO:0140454
Synonyms: protein aggregate center formation; protein aggregate centre assembly
Parent terms: is a cellular component assembly
Aspect: biological process
Evidence codes: IEA electronic annotation

Genes annotated directly (1):
- YDJ1 (type I HSP40 co-chaperone): acts upstream of or within, IEA
